Organism: Homo sapiens
Source: DSigDB
Evidence: ChEMBL activity

Targets (1):
- ALDH1A1 (aldehyde dehydrogenase 1 family member A1): Potency 2818.4 nM

Compound: 1-Methyl-1H-indole-3-carbaldehyde
